Compound: LE 300
Species: Homo sapiens
Database: DSigDB
Evidence: PubChem bioassay activity

Targets (10):
- KCNH2 (potassium voltage-gated channel subfamily H member 2): Potency 8.9125 uM
- DRD1 (dopamine receptor D1): Potency 0.3548 uM
- DRD3 (dopamine receptor D3)
- CYP2C19 (cytochrome P450 family 2 subfamily C member 19): Potency 3.9811 uM; Potency 5.0119 uM
- DRD2 (dopamine receptor D2)
- CYP1A2 (cytochrome P450 family 1 subfamily A member 2)
- CYP2C9 (cytochrome P450 family 2 subfamily C member 9): Potency 10.0 uM
- MPHOSPH8 (M-phase phosphoprotein 8): Potency 50.1187 uM
- GLS (glutaminase): Potency 8.9125 uM
- CYP2D6 (cytochrome P450 family 2 subfamily D member 6 (gene/pseudogene)): Potency 0.5012 uM
